PPP1CC
Homo sapiens, miEAA, NPInter precursor

microRNAs (5):
hsa-mir-29c hsa-mir-421 hsa-mir-148a hsa-mir-181d hsa-mir-26a-1
